# PMC4496176-oncotarget-06-8687-s002.xls-breast down-regulated-Unnamed 69

Organism: Homo sapiens
Source: Enrichr library Rummagene signatures
Set type: gene sets mined from supplementary tables of open-access papers
Resource: https://rummagene.com/

Labelled down (33):
- GTF2A1 (general transcription factor IIA subunit 1)
- GTF2F2 (general transcription factor IIF subunit 2)
- TAF12 (TATA-box binding protein associated factor 12)
- STON1 (stonin 1)
- TAF2 (TATA-box binding protein associated factor 2)
- GTF2E1 (general transcription factor IIE subunit 1)
- STON1-GTF2A1L (STON1-GTF2A1L readthrough)
- GTF2IRD1 (GTF2I repeat domain containing 1)
- GTF2H1 (general transcription factor IIH subunit 1)
- GTF2H2 (general transcription factor IIH subunit 2)
- GTF2A1L (general transcription factor IIA subunit 1 like)
- TAF10 (TATA-box binding protein associated factor 10)
- TAF5 (TATA-box binding protein associated factor 5)
- GTF2H2C (GTF2H2 family member C)
- GTF2E2 (general transcription factor IIE subunit 2)
- TAF11 (TATA-box binding protein associated factor 11)
- GTF2F1 (general transcription factor IIF subunit 1)
- TAF9B (TATA-box binding protein associated factor 9b)
- TBPL1 (TATA-box binding protein like 1)
- TAF6L (TATA-box binding protein associated factor 6 like)
- TAF1 (TATA-box binding protein associated factor 1)
- GTF2B (general transcription factor IIB)
- GTF2H4 (general transcription factor IIH subunit 4)
- GTF2H2C_2 (GTF2H2 family member C, copy 2)
- TAF6 (TATA-box binding protein associated factor 6)
- GTF2A2 (general transcription factor IIA subunit 2)
- TBP (TATA-box binding protein)
- TAF5L (TATA-box binding protein associated factor 5 like)
- TAF7 (TATA-box binding protein associated factor 7)
- TAF4B (TATA-box binding protein associated factor 4b)
- TAF1L (TATA-box binding protein associated factor 1 like)
- GTF2I (general transcription factor IIi)
- TAF9 (TATA-box binding protein associated factor 9)

Study: PMC4496176
